Organism: Arabidopsis thaliana
Source: Plant Cistrome DAP-seq (O'Malley et al. 2016)
Assay: DAP-seq on PCR-amplified, unmethylated leaf genomic DNA
Peaks: 2063
Target rule: peak summit from 1,000 bp upstream to 200 bp downstream of the gene start

Genes with a peak near their start (818):
AT4G26650, SK14, AT4G11290, AT4G10390, AT2G05220, DEG2, MYB21, AT4G37180, HB-3, AT5G18090, XTH8, AT1G73660, AT2G18840, COV1, VHA-E3, SULTR3;4, GRP17, AT2G02515, AT4G16450, AT1G68220, AT3G01890, SCRL14, AT1G56415, ABCG25, AT1G65870,
CYP94D2, AT1G70581, GATL7, IAMT1, AT5G24210, BST1, FOLB3, AT5G44590, AT3G25640, ML2, AT5G16340, NTMC2T6.2, AT1G49940, LDL2, WNK2, CYP71B35, AT5G51380, AT2G36792, AT4G34415, AGP4, AT1G73430, AT1G15670, AT5G17720, AT3G19035, AGO1,
LCR81, AT3G62000, AT1G26680, UBC12, HTA6, AT1G20360, BGAL12, AT5G56390, TT8, AT4G10530, AT4G28010, AT2G23118, AT5G07860, RLP42, SWEET7, BIO1, AT5G23930, AT4G08691, AT5G20045, AT1G61930, ALPHA DOX2, AT4G36600, AT5G56075, PAO2, AT2G01610,
AT1G30130, AT3G26720, MIR167a, AT1G34490, AT4G03728, AT1G32670, APC10, AT1G22110, EDA5, AT1G64380, AT5G22560, AT3G16680, ERF2, GSA1, ATCSA-1, AT1G67780, JAZ10, PMAT1, GME, AT1G77650, AT5G41180, AT1G35250, JAZ3, AT4G23860, AT4G29780,
AT4G39530, ZIP8, ADT4, OCT5, AT2G22900, AT2G28315, AT5G03930, AT1G59535, AT4G09170, AT2G38000, AT1G60130, AT5G55856, AT5G55580, AT1G68630, SUC5, AT4G08960, AT5G67620, AT2G19780, MYB4, AT5G12323, AT5G43870, AT5G28920, AT2G37200, CAM3, ABCB12,
NCED2, AT4G27930, MPK19, GATL10, AT5G61970, DRP4C, AT5G16040, MYBC1, AT5G44390, AT2G03310, AT1G43720, AT5G07675, PAT2, AT5G43420, AT4G08580, RVE2, ZW2, AT1G48325, LCR75, AT3G17080, FLA9, CNGC18, AT3G28780, AT5G01260, DREB2B,
THIC, AT4G03811, SNRK2.5, GA20OX3, AT1G28020, AT5G01710, CPL3, UGT75B2, AT5G04160, ORP1C, AT4G34588, AT2G38905, AT1G65907, AT2G12905, XTH10, AT5G28820, AT1G18900, 4CL1, AT3G22022, TPS12, AT4G16670, AT1G77682, AT1G48490, MEE23, GH9B13,
AT5G13830, ASG3, CYP706A7, AT2G01560, WRKY61, AT3G28321, WES1, AT1G55270, AT1G28180, GSTF6, PLDGAMMA1, AT1G10490, AT2G04395, RBP31, NF-YB4, GLL22, AT1G67570, AT4G21926, ELM1, LCR43, AT5G08240, AT2G28490, AT5G45095, CYP706A5, ASP4,
AT3G07670, AT4G33040, AT1G65920, AT1G10000, GTE4, AT2G18010, AAP8, AT1G53070, LYM2, AT1G19230, FBH2, AT1G33470, AT4G36550, AT5G42420, AT1G14960, AT3G05410, AT3G29010, AT2G27650, AT5G57830, AT2G03936, AT5G25260, NG1, AT5G27430, AT4G27885, AT1G24210,
AT5G57400, FLS5, AT2G22070, PFA-DSP3, AT5G38500, DIC3, AT3G06125, AT4G30450, RKD2, AT3G17155, AT1G52670, AT1G45150, AGP14, DEAR3, ERS2, AT2G01023, AT1G28030, PGR7, AT2G04115, AT1G69130, AT2G38010, AT5G35605, DND1, DEG4, AT3G01880,
AT5G01881, AT4G21500, AT4G11630, emb2410, ORP2A, AT4G15980, SAC3A, AT1G73200, CLE40, EXPA16, AT2G22426, AT2G46050, FMO GS-OX1, AT5G39230, AT1G11655, PAB2, AT4G23895, AT3G26800, MED32, AT5G20030, TPS13, AT1G52440, AT3G59068, ICDH, CESA10,
AT2G17050, AT4G19500, AT1G09245, CLE8, BAM7, AT3G11950, AT2G39640, AT3G50150, GA20OX1, NUDT18, AT4G00390, AT3G59020, AT5G22355, CYP81F4, AT5G58390, TRB1, AT1G67280, AT1G67325, AT5G28720, MAN1, AT5G24000, AT5G14710, UGT84B2, AT5G33370, BZIP60,
AT4G02120, AT2G46040, AT1G51240, ZFP6, AT3G30840, AT1G68180, AT2G30810, AT5G09490, G4, G6PD3, EP3, AT2G19220, APS4, PDF1.2c, AT4G16444, AT5G45840, ATHB-15, AT4G34412, AT1G19710, AT2G23230, AT1G19160, PDH-E1 BETA, RTV1, AT5G44830, Phox1,
AT1G51870, PIF3, AT5G51105, AT2G04280, HSD6, YAB2, AT3G15470, AT1G13390, AT1G69710, AT1G05090, CYP724A1, RIC4, AT3G58250, AT5G05120, AT4G21060, AT1G69550, RHA3A, AT5G10770, CYP710A3, AP19, ZFN2, AT1G55525, AT2G11010, CYP714A1, AT5G18610,
AT2G10930, AT1G04320, AT3G03776, UBP8, LHT1, AT1G04171, AT3G15960, NAC016, EXO70A1, VIM4, AT2G47440, AT1G18960, NPC1, AT4G30990, XIG, AT4G11030, AT4G17790, AT1G78260, HMGB3, CYP71B11, AT3G12830, AT2G22145, AT5G05450, AT4G15765, AT2G32905,
NTL8, AT2G36780, AGL80, AT4G36850, AGK2, AT5G05113, AT5G06050, AT3G44140, AT3G62499, AT1G14460, AT5G25950, AT2G47350, AT5G62080, AT2G36026, AT4G01780, AT3G56030, TIM44-2, AT3G19430, GN, AT1G78310, AT2G32240, LHCB3, AT1G14470, AT2G15555, GCR1,
ESK1, AT5G02890, AT4G23470, AT2G29628, AT2G42470, AT5G10340, PI4K GAMMA 7, CSN6B, AT1G80910, AT5G23212, AT1G47765, AT2G24030, AT1G10110, EXPA2, AT1G48730, GSL03, AT5G36080, AT1G68810, AT3G45220, AT5G59410, GH9B10, AT1G47389, AT3G43402, AT1G11765, PELPK2,
AT1G43665, SDE3, BBX14, AT2G04170, AT5G35460, IAA33, AMT1;3, AT1G13607, MSR1, PP2C74, BPM6, PME3, AT2G24870, GPAT4, TBL38, AT1G56553, AT1G52695, AT1G57760, AT1G54445, AT5G15270, AT2G46550, QWRF4, AT2G43018, AT1G11550, AT4G02170,
FRO5, AT1G26460, AT3G11960, AT4G27850, AT2G05590, AT1G72590, AT5G49770, AT2G37840, AT2G42030, ZFP5, AT5G48595, SOB3, CIPK23, AT1G05540, AT1G53163, AT4G36590, AT4G01895, AT1G66045, MYB40, AT1G28815, AT2G25450, AT3G21770, AT1G24270, ATMDAR2, AT1G61280,
ATGA2OX3, AT4G21630, IPP1, AT3G19470, AT4G39700, AT3G44590, AT1G23340, AT3G31430, AT2G31100, NOI, AT4G15770, AT2G01020, AT3G45248, AT1G04280, AT1G52180, AT2G05830, SK2, AT1G49960, AGP30, AT5G37870, NdhS, TRM26, NUP155, AT2G33160, MYB66,
AT2G25185, AT3G26910, RLP44, AT1G54575, AT4G04745, AT4G08630, AT4G00755, AT4G30410, AT3G14880, TOE2, AGT3, AT2G13126, RIC10, ERD10, AT3G60647, AT1G49050, AT5G05282, AT3G50620, AT5G59770, AT1G76010, AT3G13340, CKX3, AT2G08986, RABA5E, NAC2,
bZIP7, AT2G25270, GolS5, MYB55, MEKK3, EXLB1, LCR1, AT3G59730, ROD1, BRC1, AT1G72350, LPP2, AT5G17270, AT5G36130, NANA, RTFL12, PEL1, CYP71B28, AT2G46420, AT4G22050, SWI1, AT2G06562, AT1G02320, CYP90D1, AT3G19030,
AT4G20790, CYN, AT1G61740, AT3G49210, CTF2B, LACS4, AT4G32285, CLA1, AT1G75717, AT1G19680, AT3G45690, AT2G33830, AT5G42570, AT1G76240, PME1, NAS4, AT5G62300, AT1G04295, BETA-VPE, AT5G13825, GA20OX2, AT4G11970, AT2G42140, AT1G61270, WRKY4,
AT1G69060, SDP6, AT3G26590, AT5G22090, NHX3, LCR11, AT5G66710, AT2G05330, NEK2, AT1G59800, CYP718, AT2G38330, ATPI4K ALPHA, AT3G06330, SAC8, CVL1, BRCC36A, AT4G30170, AT1G16860, AT1G54770, CRF7, SKS2, AtS40-3, CSTF77, AT5G42223,
AT1G44940, AT5G37950, ROPGEF13, AT3G01740, AT4G19220, ATATH8, AT1G11560, AT5G06480, AT3G29152, FTSZ2-1, AT5G54320, AT2G05970, BHLH100, AT4G03827, AT3G28660, AT1G33950, AT5G17700, ST2B, SRF8, AT4G22505, OPT8, GRF13, U12, AT3G22710, AT5G55660,
AT1G44180, AT1G04490, AT3G44080, AT2G24880, MTM1, AT5G54790, MAD1, AT5G05280, AT2G02730, AT3G52920, AT1G60783, AT1G50740, AT1G26970, TBP2, AT3G13432, PDF1, FUT9, AT5G51080, AT1G15060, ACP3, GBF6, IDL1, AT2G03320, AT1G52750, AT5G01712,
AT2G32030, CYP86A7, AT4G00170, ABCG32, SMG7, AT2G16340, AT5G35945, AT2G18590, AT1G16858, AT1G48230, PEL3, AT4G08640, AT5G37470, ERF4, BRS1, MIR156e, GLR2, AT1G75360, AT4G27890, AT1G44960, AUX1, ATK4, RBL1, AT1G72580, AT5G62280,
GATA3, AT5G47590, ORP3C, AT1G04445, AT5G42235, AT2G45340, UGT71D1, CKX4, ZF14, ABCB7, AT3G14595, AT2G15610, DPA4, SS3, MIR399a, AT5G55650, AT1G18850, CYP71A23, TPS14, AT4G18940, AT4G18650, AT4G32860, NHX5, AT1G64210, LEA,
AT3G25680, AT3G24690, ABIL1, AT3G52550, IRE, MIR869, AT1G13195, AT2G04400, PUM4, AT4G37510, scpl28, EPF1, AT4G26470, AT5G04170, AT1G61670, RING1B, AT5G53144, AT5G15120, AT4G36370, AT3G49520, AT1G22630, BGLU21, CVP2, AT2G30820, AT1G56030,
LSU3, AT5G12350, AT1G76720, AT2G18196, SOL1, AT3G09505, NF-YC6, AT5G34871, AT1G67330, AT4G15150, AT4G16765, MGT1, CPK15, AT4G22980, AT1G57565, WRKY10, AT3G06770, AT3G02840, AT2G33710, AT1G44941, AT4G14050, SERAT2;1, AT4G18335, AT1G30020, MS1,
MAG1, AT1G47380, AT5G24190, AT4G09890, ATSAC1, AT1G11925, AT2G10440, AT3G29034, MOM, LCR8, FIE, AT4G18570, LCR22, AT1G02700, AT1G03760, AT5G53500, AT5G63940, ELP, AT4G39795, PPR40, UGD3, GAE5, AT1G47940, AT4G10895, AT1G64235,
AT3G21940, UGT71C5, SVL1, AT5G53780, AT1G58265, AT2G01021, AT1G51230, AT3G10585, AT4G36980, AT1G09510, GSTU3, MYB76, AT1G19170, ROPGEF4, AT4G07965, AT5G23110, AT5G51340, AT5G15570, GAE6, AT5G38270, AT3G61035, AtIPCS2, AT4G21366, AT3G61170, SOG1,
AT3G50140, WRKY40, CEP3, AT2G42100, AT1G56418, RCI2B, AT5G24010, KCO1, AT3G07660, PHF1, AT5G56975, AGL48, AT1G64710, SCD1, AT3G52790, CYP72C1, PNG1, AT2G28040

Regulon: AT1G76110 binding targets
Family: ARID
Product: HMG (high mobility group) box protein with ARID/BRIGHT DNA-binding domain-containing protein
GEO sample: GSM1925143
